TT1TKB
Homo sapiens, Harmonizome dataset DepMap CRISPR Gene Dependency

Rectal Adenocarcinoma cell line (Cancer Dependency Map)

Link: https://depmap.org/portal/cell_line/ACH-002025
Set type: cell line
Association: gene-cell line associations by sensitivity of cell line to gene knockdown
Measurement: relative cell proliferation

Genes (554):
EVX1, ETS2, LRIG1, ATOX1, LZTR1, SLFN13, SLC16A8, RXRB, UBAP1L, ARHGEF1, JUP, MYO5B, DUSP23, TRIM11, GATA6, GOLGA2, AIFM3, ARID3A, MAGEA12, LIMS2, SEMA3E, HSF4, KCNA5, ATN1, MAMSTR,
CCKAR, BSG, LRRC4C, TLE3, DAGLA, GSK3B, NECAP1, LLGL2, CNKSR1, RAB8A, FERMT1, GJA9, GCH1, UHRF2, PFKP, NPC1, SLC7A4, P2RX6, S1PR5, ASPH, RPRML, SDF2L1, BMI1, WDR86, ETNK2,
CTNS, C22orf23, LOX, POU1F1, SH3RF2, SYNJ2BP, ATP6V0E2, TK2, ALG12, ZDHHC19, FREM2, DPH5, CEBPA, CPEB3, SRM, CNIH1, AKT2, CDH5, CCNI2, LMO4, KIF26B, THAP7, MYO9B, BOC, GLTPD2,
ALG3, TPK1, PDHB, CNTNAP3B, CCNDBP1, CSNK2A1, ENKD1, CXCL8, INIP, LMOD3, AZIN1, SNAI3, GLB1, LAMA3, LMO1, KLF6, PHF20, ISM2, ASRGL1, SEMA4F, NKX6-2, ANKS1B, OR13C8, CHMP1A, STARD8,
EZH2, ONECUT3, GRK2, CA5B, ANKHD1, FBXO17, TRMT10A, WASL, KDM6A, ESYT1, EZR, TCF7L2, ARNT, SLC15A3, TP53INP1, RASSF7, ZNF214, DSG3, MFSD12, HOXB1, CDK10, SSPN, RBM27, NANS, IPO5,
SEC23IP, VAMP5, KNCN, SLC13A2, PPM1A, CH25H, DNAJB2, ACTRT3, C16orf89, SERPINF2, DTX4, REP15, PGP, ADCY9, HLF, HSBP1, DHRS13, CREBBP, CIMAP1B, RRAD, CCDC136, ARHGAP5, RNF39, TDP1, CCDC74A,
FDFT1, MID2, EME2, S1PR4, ATP6V0A1, SPAG9, KHSRP, PRICKLE2, USP33, GLS, BARX1, KDM5C, FOSL2, SCNN1A, PARP3, TMEM200B, CTSF, USP48, TAX1BP1, TNFAIP1, SQLE, ZNF213, SPPL3, NUDT8, MINDY2,
CDX2, KHDRBS1, COQ6, DOT1L, DPM1, DAAM2, DUOXA2, VPS4B, ETFB, ROBO3, ADM5, RNF215, REEP2, ARRB1, MPI, PALM3, R3HCC1L, OSER1, GTSE1, S100Z, NIPSNAP3B, GYS1, ZBTB7B, TTC7A, CCDC90B,
OR2L13, ACTL8, PRRG3, CEP170B, RAB5C, ZMYM2, REN, STAT2, BGLAP, SLC25A25, SDHAF1, ZGPAT, FRMD8, CHCHD5, REG1B, NCOA6, PPIB, DCAF15, SLC25A19, CUZD1, CTNNB1, KCNQ4, STIP1, ATAT1, BRK1,
GZMA, SORD, GRK6, ZZZ3, PPP1R21, PSG2, BMPR1A, ZFR2, LTB4R2, TKTL1, DCBLD1, IKBIP, ZNRD2, CNBD2, IGSF5, IFNA7, FBXO11, OR6V1, KLHDC1, OOSP2, GPRC5C, ELAPOR1, DNER, ATP11B, NAIF1,
NR2C2, INPP5A, EEIG1, KCNJ10, CTNNBIP1, KIF22, H2BC18, CCDC186, POGZ, CLDN6, KRTAP13-2, POSTN, SULT2B1, MBLAC2, SIRT7, DNAJB11, SLC26A9, DNAJC3, PMVK, UBE2Z, RGL1, ANKH, C1QTNF6, ARF6, PXDC1,
HK2, SYT1, SLC12A2, MED15, PARD6A, SBSPON, PCDHB15, TRIT1, DAGLB, IGSF9, HDGFL2, CST1, COQ7, OR6K2, OR2AG2, MT1M, ACSM4, ZC3HC1, LGI2, H2BC26, RCOR1, GRIN3B, PTAR1, CRACR2A, DPH2,
GSTT2B, CRAMP1, SLC22A9, DPM2, HSP90AB1, EOLA1, TFE3, DSCAM, ZNF212, ZNF500, DERL2, NDUFA3, ZNF799, TRIM47, TGM6, TAS2R60, ID1, PNLIP, GATM, CNTNAP1, FOXJ2, ZKSCAN3, UBAC1, OR2J2, CADM1,
COQ5, REC8, TMEM88, HSPB3, KRTAP4-9, FITM2, GP1BB, SCN1B, OR1L3, PKN3, ANTKMT, ZBTB7A, ALG9, MAP4K2, SLCO4C1, B3GNT1, TUBA3C, PMM2, PPCDC, FSCN2, HRG, PRSS57, MRPS18C, RSPH4A, ECHDC3,
SLC4A1AP, CDC42EP5, GTPBP1, PITHD1, BBC3, CRYBB3, SALL4, GSTP1, EGFR, FAR2, IP6K1, CERT1, PDE12, F10, GNG12, FSD1, PCDH11X, PTCH2, PPIC, ZNF18, TEX261, SHROOM3, CLU, XPR1, SLC25A28,
CHCT1, GLTP, KCNIP3, WDR38, SLC6A11, MARK2, SLC52A3, RASL11B, NMUR1, RABIF, VTN, DNASE1L2, EPC2, CRACD, PMS2, HBD, HPS6, ANKMY2, FASN, MAPK15, NOA1, OR8H1, WDR81, TRIR, RBFA,
SWI5, SLC37A3, ZNF343, PITRM1, EHBP1L1, CNR2, HAGH, ATF7IP, ATP7A, SMPX, ISL2, DPM3, POU2F1, IBA57, TSC2, MCOLN2, ZSCAN10, USP38, DOLK, CORO7, SLC35D2, MLEC, SNX19, OR8K5, HIC2,
KCTD18, RASD1, PI4KB, HEATR3, HNF1A, ADAMTS12, FAT2, KIAA1143, OR8J1, NSDHL, GRSF1, TFAP4, OTUD5, KLF13, ZNF236, L3HYPDH, UPF3A, TSSC4, KREMEN2, TM2D3, CUTA, RND2, TRAPPC13, ST8SIA6, AGAP3,
KRTAP3-1, CLUL1, AGRP, SRD5A1, RBM15, COL5A2, SRRM2, RAB41, SNX14, SLC22A6, C3AR1, CCDC116, GALNT6, SMARCD1, BZW1, ADGRG3, DUSP16, PXN, MATN3, RTN4IP1, TM7SF2, FBXO24, PGM3, GATC, LYPD6B,
MADCAM1, LGALS2, FAM181B, SRSF12, TMX2, C12orf57, CAMSAP3, NAGS, LRRC40, NCOA4, POLG2, DMRTC2, PHC3, USP34, YLPM1, PPP2R2A, ALDH18A1, GET4, NAB2, PCDH8, OOEP, SPATA9, ARMC10, CCDC102A, SULT2A1,
PSTPIP1, EED, BMP2, IRGM, ORAI2, NEUROG2, RNPEP, CHD8, ZNF658, SLC25A41, ZYG11B, C1QA, CDK2AP2, GSTA2, USH1G, KMT5B, THOC6, BCL2L10, MTHFD1, MEN1, CLN3, ZFAND2B, SLC44A4, EXOC8, SLC33A1,
CLDN9, INTS10, TSPYL5, RAB11A, SP1, CRYM, PLIN5, BNIP3, VPS4A, ZNF518B, H2AJ, SLC38A12, GADD45GIP1, CAPRIN1, FRAT1, TRIM8, PCBD1, MS4A15, SLC25A22, OR51M1, MEX3D, MPDU1, MTHFR, SRD5A3, ASNS,
CHST14, TCERG1, EBPL, DHODH
